Transcription factor: NKX6-1 (NK6 homeobox 1)
Species: Homo sapiens
Database: TFLink, small- and large-scale evidence

Targets (25):
SPACA3 TOM1 MLPH CD300A CLPS IGFBP6 BARX1 COL6A3 PSMD9 STX8 PLCG2 GNPTAB MYG1 ADAP1 DHX40 ACOT11 RBPJL FBXO38 OTUD7A ABCB1 SYCE1 DNAH10 EFHC1 PCGF3 MFNG
